Organism: Homo sapiens
Source: miEAA, NPInter mature

microRNAs (30):
hsa-miR-323a-3p hsa-miR-205-3p hsa-miR-2116-3p hsa-miR-101-3p hsa-miR-103a-2-5p hsa-miR-3153 hsa-miR-4320 hsa-miR-196a-3p hsa-miR-3144-3p hsa-miR-1225-3p hsa-miR-599 hsa-miR-885-3p hsa-miR-924 hsa-miR-3202 hsa-miR-3175 hsa-miR-4321 hsa-miR-4289 hsa-miR-513c-5p hsa-miR-449c-3p hsa-miR-876-3p hsa-miR-223-3p hsa-miR-4273 hsa-miR-3065-3p hsa-miR-3179 hsa-miR-34b-3p
hsa-miR-196b-3p hsa-miR-218-1-3p hsa-miR-222-3p hsa-miR-337-3p hsa-miR-4254

microRNA set: TSPYL2
